phosphatidylcholine transfer activity
Bos taurus, Gene Ontology annotations

Removes phosphatidylcholine from a membrane or a monolayer lipid particle, transports it through the aqueous phase while protected in a hydrophobic pocket, and brings it to an acceptor membrane or lipid particle.

Identifier: GO:0120019
Synonyms: phosphatidylcholine carrier activity
Parent terms: is a phospholipid transfer activity
Aspect: molecular function
Evidence codes: IDA direct assay; IEA electronic annotation; ISS sequence or structural similarity

Genes annotated directly (3):
- PITPNA (phosphatidylinositol transfer protein alpha): enables, IDA PMID:7654206
- PITPNB (phosphatidylinositol transfer protein beta): enables, IDA PMID:7654206
- SCP2 (sterol carrier protein 2): enables, ISS

Genes annotated directly: enables, IEA (4):
- MTTP (microsomal triglyceride transfer protein)
- STARD7 (StAR related lipid transfer domain containing 7)
- TMEM63B (transmembrane protein 63B)
- ABCA3 (ATP binding cassette subfamily A member 3)
